Disease: Experimental Sarcoma
Species: Mus musculus
Database: Rat Genome Database disease ontology annotations
Description: Experimentally induced neoplasms of CONNECTIVE TISSUE in animals to provide a model for studying human SARCOMA.
Identifier: DOID:9005474
Synonyms: EHS Tumor; Engelbreth-Holm-Swarm Sarcoma; Experimental Sarcomas; Jensen Sarcoma
Parent terms: is a sarcoma; is a Experimental Neoplasms
Child terms with annotated genes: Avian Sarcoma (1); Sarcoma, Yoshida (1)
Evidence codes: IAGP association of genotype and phenotype; IEP expression pattern; ISO sequence orthology

Genes annotated directly (7):
- Nras (Nras proto-oncogene, GTPase): ISO PMID:11295286
- Alb (albumin): IEP PMID:1900492
- Slc6a14 (solute carrier family 6 (neurotransmitter transporter), member 14): ISO PMID:17006743
- Agps (alkylglycerone phosphate synthase): ISO PMID:7407223
- Epo (erythropoietin): ISO from CTD PMID:9743294
- Kras (Kras proto-oncogene, GTPase): ISO PMID:11295286
- Ifng (interferon gamma): treatment, IAGP PMID:2119881

Further genes annotated to more specific terms (2):
Rhob Dpyd
